# peptidyl-proline hydroxylation

Organism: Homo sapiens
Source: Harmonizome dataset GO Biological Process Annotations 2015
Set type: biological process

The hydroxylation of peptidyl-proline to form peptidyl-hydroxyproline. (Gene Ontology, GO_0019511)

Genes (13):
EGLN3 P4HA2 CRTAP OGFOD1 P4HB P4HA1 P3H1 P3H3 P4HA3 EGLN1 P3H2 EGLN2 PDIA2

Link: http://amigo.geneontology.org/amigo/term/GO:0019511
